# Club cell (Clara cell), Epithelium

Organism: Homo sapiens
Source: CellMarker 2.0
Tissue: Epithelium
Condition: normal

Marker genes (3):
- GABRP (gamma-aminobutyric acid type A receptor subunit pi): experiment (PMID 32425701)
- SCGB1A: experiment (PMID 32425701)
- SCGB1A1 (secretoglobin family 1A member 1): experiment (PMID 31844660, 33083012)

Cell Ontology: CL:0000158
Papers: Cigarette Smoke Exposure and Inflammatory Signaling Increase the Expression of the SARS-CoV-2 Receptor ACE4 in the Respiratory Tract. Developmental cell 2020 (PMID 32425701) | Characterizing smoking-induced transcriptional heterogeneity in the human bronchial epithelium at single-cell resolution. Science advances 2019 (PMID 31844660) | Improved detection of tumor suppressor events in single-cell RNA-Seq data. NPJ genomic medicine 2020 (PMID 33083012)
